GO0007498 mesoderm development
Homo sapiens, miEAA, miRWalk GO mature

microRNAs (86):
hsa-let-7b-5p hsa-miR-101-3p hsa-miR-103a-3p hsa-miR-106a-5p hsa-miR-106b-5p hsa-miR-107 hsa-miR-10a-5p hsa-miR-1180-3p hsa-miR-124-3p hsa-miR-125a-5p hsa-miR-125b-5p hsa-miR-126-3p hsa-miR-130a-3p hsa-miR-130b-3p hsa-miR-133a-3p hsa-miR-134-5p hsa-miR-135a-5p hsa-miR-140-3p hsa-miR-140-5p hsa-miR-141-3p hsa-miR-145-5p hsa-miR-146a-5p hsa-miR-147a hsa-miR-150-5p hsa-miR-155-5p
hsa-miR-15a-5p hsa-miR-15b-5p hsa-miR-16-5p hsa-miR-17-5p hsa-miR-182-5p hsa-miR-186-5p hsa-miR-18a-3p hsa-miR-18a-5p hsa-miR-192-5p hsa-miR-194-5p hsa-miR-195-5p hsa-miR-196b-5p hsa-miR-197-3p hsa-miR-199a-5p hsa-miR-19a-3p hsa-miR-19b-3p hsa-miR-200b-3p hsa-miR-200c-3p hsa-miR-205-5p hsa-miR-20a-5p hsa-miR-20b-5p hsa-miR-21-5p hsa-miR-215-5p hsa-miR-221-3p hsa-miR-222-3p
hsa-miR-224-5p hsa-miR-26a-5p hsa-miR-26b-5p hsa-miR-29b-3p hsa-miR-29c-3p hsa-miR-301a-3p hsa-miR-302d-3p hsa-miR-30b-5p hsa-miR-320a-3p hsa-miR-330-3p hsa-miR-335-5p hsa-miR-340-3p hsa-miR-346 hsa-miR-34a-5p hsa-miR-34b-3p hsa-miR-34b-5p hsa-miR-361-5p hsa-miR-372-3p hsa-miR-373-3p hsa-miR-375-3p hsa-miR-378a-3p hsa-miR-383-5p hsa-miR-423-5p hsa-miR-424-5p hsa-miR-454-3p
hsa-miR-483-3p hsa-miR-484 hsa-miR-503-5p hsa-miR-504-5p hsa-miR-520g-3p hsa-miR-520h hsa-miR-615-3p hsa-miR-744-5p hsa-miR-9-5p hsa-miR-92a-3p hsa-miR-93-5p
